Organism: Homo sapiens
Source: ChEA3 tissue library, lung
Content: genes co-expressed with the factor in samples of this tissue

Co-expressed genes (300):
DRC10 RP1-172N19.4 GS1-383H3.6 OR5B1P AP000648.3 KCTD10P1 HMGB3P30 AC010141.6 RP11-93O17.1 CUL4AP1 ODAD4 MCIDAS AC007386.3 OFD1P10Y RP11-844G16.1 CRYBB3 GPR148 RNASE13 PPFIA3 RP11-10G15.4 HMGN1P7 DUX4L51 USP17L23 HMGN1P35 EPB41L4B
OR5L1 FNDC11 COX8C ARHGAP39 EFNB3 AC108938.3 ZNF474 CCDC33 RIBC1 C7orf57 MTND5P25 TSGA10 CICP17 DNAI7 NSUN7 RPL23AP84 SUPT16H GRIN1 IQUB DCST2 GRAMD4P2 AC006449.1 AC006449.2 SAXO2 C1orf87
IQCH RP11-395M19.1 CCNO VWA3B C21orf58 RSPH4A ZNF473 MDH1B UQCRHP3 LRRC23 CFAP58 ZNF680P1 NXF2B PCDHA2 MARCHF10 LRRC71 WDR38 CTA-714B7.4 NOL11 STOML3 DRC1 RHPN1 DNAI1 SPAG8 SPAG6
TUBB4B HDGF MSH2 PLEKHG7 LRGUK CCAR2 WDR45B DSCR8 GLYATL1P4 AK8 SNTN CCDC181 DRC2 DHX40 USP43 LDLRAD1 RSPH1 SPATS1 MAP3K19 WRAP53 DNAI2 TSPAN1 LRRC18 TEX26 GOLM1
CFAP52 CCDC78 STOX1 SNRNP200 SPAG17 CBX8 ANP32E CCNB3 BUB1B DNAI3 ASPNAT CYP2J2 ZBTB26 CFAP53 C11orf16 CNGA4 SYCE1 ODAD3 RPRD1B ZBBX PLEKHS1 TSNAXIP1 CDK20 CTD-2244C20.1 LRRC46
CFAP43 FANCG PPP1R16A HNRNPC MTND2P16 INTS7 ODAD2 AC027612.4 GFM2 CYP2F1 CFAP77 MNS1 CFAP119 PCSK4 DYNC2I2 ARR3 PCDHA3 CFAP263 DHX15 DYNLL1P2 RFX3 CCDC17 XPO7 CAPSL CCDC146
SMG7 PRPSAP2 MAPK15 NXF2 TMEM232 NUSAP1 LRRIQ1 FAM216B SMG5 APOBEC4 KIF21A STK36 CEP85 SREBF1 CIBAR2 CIMAP3 ERICH5 RMI1 C8orf33 MB MTFR1 TMEM231 SNAPC4 CDS1 INTS14
RP11-344E13.1 TACC3 C6orf118 PRMT5 RFC5 NEK10 ROPN1L TEKT1 PAGE5 WFDC6 RP11-347C12.12 PAICS CBX2 CFAP45 SLC6A6P1 AC019206.1 GSTA2 OSCP1 EPHA2 CAPS QSOX2 ANKRD66 COX7B2 ENTPD6 OTUD6B
NCAPH RAD18 MAP9 TWNK FAM81A UNC119B CCDC190 DNAAF3 LRRC56 RECQL5 CCT3 ALOX15 PPOX AC126544.4 ODF2 FANK1 UBE2T DCDC2B CIPC CFAP206 CDHR3 NUCLEOLIN B9D1 RAB36 CFAP57
METAP1 MYEF2 HOMER2P1 MTND5P1 BEST4 SART3 CHST9 STK11IP NUF2 GART CCDC191 MAEL LRRC10B CFAP91 EIF4EP5 CCDC39 ARMC3 CTC-554D6.1 MARS1 DRC3 HTR3C C20orf96 NEK11 PIAS3 POLR1B
MS4A8 SERPINI2 ZNF214 GAS2L2 CCDC74B TEKT2 CIMIP2B RPL23AP75 OMG CFAP70 ANP32A CSTF3 JPT2 RCC2 BLM ERCC3 TRIM37 CFAP126 KIFC1 PRPF40B RNF17 WDR49 WDR35 WNT8B LDHB
CFAP61 RP11-467J12.4 PHKA1 APEX1 GTF2IP6 CABCOCO1 RP11-754I20.1 RAD54L FOXRED2 RAC3 FMR1NB GUCY2D USP21 CKS1B IQGAP3 NKX3-2 RACGAP1 RP11-21I4.3 HSP90B1 PPAT AAAS CIMIP1 SERPINA12 LLNLF-191C12.1 CENPU

Transcription factor: TIGD4 (tigger transposable element derived 4)
